# MNAT1

Organism: Homo sapiens
Source: Harmonizome dataset KEA Substrates of Kinases
Set type: kinase
Association: substrate-kinase associations from low-throughput or high-throughput phosphoproteomics data
Measurement: association by data aggregation

MNAT CDK-activating kinase assembly factor 1. The protein encoded by this gene, along with cyclin H and CDK7, forms the CDK-activating kinase (CAK) enzymatic complex. This complex activates several cyclin-associated kinases and can also associate with TFIIH to activate transcription by RNA polymerase II. Two transcript variants encoding different isoforms have been found for this gene. [provided by RefSeq, Sep 2011] (NCBI Entrez Gene Database, 4331)

Genes (1):
ESR1

Link: http://www.ncbi.nlm.nih.gov/gene/4331
